Gene set: TG(20:0/20:2n6/18:2(9Z,12Z))
Species: Homo sapiens
Database: Harmonizome dataset HMDB Metabolites of Enzymes
Link: http://www.hmdb.ca/metabolites/HMDB45930
Set type: metabolite
Association: protein-metabolite associations by manual literature curation
Measurement: association by literature curation

Genes (34):
APOA1 APOA4 APOA5 APOB APOC3 APOE CD36 CEL CES1 CETP CPT1A CPT1B CPT2 DGAT1 DGAT2 LIPA LIPC LIPE LIPF LIPG LPL MGLL MOGAT1 MOGAT2 MOGAT3
MTTP P4HB PLB1 PNLIP PNLIPRP1 PNLIPRP2 PNPLA3 PNPLA4 SLC27A1
